Organism: Mus musculus
Source: miEAA, GO Annotations indirect mature

microRNAs (9):
- mmu-miR-101a-3p
- mmu-miR-15a-5p
- mmu-miR-17-5p
- mmu-miR-19b-3p
- mmu-miR-24-3p
- mmu-miR-30b-5p
- mmu-miR-34b-5p
- mmu-miR-369-3p
- mmu-miR-374b-5p

microRNA set: pancreatic A cell fate commitment (GO:0003326)
